# increased histone H3-K9 methylation at mating type locus during vegetative growth

Organism: Schizosaccharomyces pombe
Source: PomBase single-locus phenotype annotations

A cellular process phenotype observed in the vegetative growth phase of the life cycle in which methylation of lysine at position 9 of histone H3 at the mating type locus occurs to a greater extent than normal.

Genes whose perturbation gives this phenotype (2):
- rhp6 (ubiquitin-conjugating enzyme E2 2): rhp6delta (deletion, Co-immunoprecipitation experiment) PMID:12417737
- ubc15 (ubiquitin-conjugating enzyme Ubc15): ubc15delta (deletion, Co-immunoprecipitation experiment) PMID:12417737

Further genes annotated to more specific terms (1):
- cdc22 (ribonucleoside reductase large subunit Cdc22)

Identifier: FYPO:0005065
Synonyms: increased histone H3 K9 methylation at mating type locus during vegetative growth; increased histone H3K9 methylation at mating type locus during vegetative growth; increased histone H3K9me at mating type locus during vegetative growth; increased histone lysine H3 K9 methylation at mating type locus during vegetative growth
Parent terms: is a increased histone H3-K9 methylation during vegetative growth; is a abnormal histone methylation at silent mating-type cassette during vegetative growth
Child terms with annotated genes: increased spatial extent of histone H3-K9 methylation at mating type locus during vegetative growth (1)
